abnormal hair follicle dermal papilla morphology
Mus musculus, Mouse Genome Informatics, Mammalian Phenotype annotations of single-gene genotypes

any structural anomaly of the mesodermal signaling center of the hair follicle consisting of closely packed specialized mesenchymal fibroblasts

Identifier: MP:0003813
Parent terms: is a abnormal hair follicle bulb morphology
Child terms with annotated genes: absent hair follicle dermal papilla (1)

Genes whose perturbation gives this phenotype (5):
- Hr (Hr, lysine demethylase and nuclear receptor corepressor): Hr<Hp>/Hr<Hp> PMID:19513791
- Itgb2 (integrin beta 2): Itgb2<tm1Bay>/Itgb2<tm1Bay> PMID:8700894
- En1 (engrailed 1): En1<tm1Alj>/En1<tm1Alj> PMID:8684466
- Sgk3 (serum/glucocorticoid regulated kinase 3): Sgk3<ypc>/Sgk3<ypc> PMID:15871460; Sgk3<fz>/Sgk3<fz>; Sgk3<tm1Okad>/Sgk3<tm1Okad> PMID:16103225
- Lama5 (laminin, alpha 5): Lama5<tm1.1Mggte>/Lama5<tm1.1Mggte> PMID:28735299
